Organism: Homo sapiens
Source: Harmonizome dataset GDSC Cell Line Gene Expression Profiles
Set type: cell line
Association: gene-cell line associations by differential expression of gene across cell lines
Measurement: gene expression by microarray

High expression (219):
ATP5F1E, RAB22A, HMGCS2, SLC26A3, VAPB, NPEPL1, NELFCD, ACSL6, PCCA, CYP2B6, MEP1A, GNAS, LY6G6D, NCOA6, NFS1, ERGIC3, EPB41L4B, CDH17, NOX1, PEPD, GPA33, SLC2A8, ACAA2, SGK2, ROCK2,
PFDN4, GGH, FTH1, CEACAM8, FABP1, CYP2B7P, CTSZ, SERPINA7, KCNQ1, PPP1R14D, EIF4EBP2, EPS8L3, STX16, CYP2W1, HSPD1, DPEP1, CELP, GUCA2A, STX3, FTH1P5, CTDSPL, IHH, SPPL2B, CMTM6, PCK1,
MC3R, DEFA6, HSD17B4, RBM39, CD46, MYO1A, SEM1, HOXB9, SLC12A2, CEACAM5, TMEM62, CDHR1, CKMT2, GCC2, CERS6, CDX1, CYP2A13, FMO5, GJA10, USH1C, CRYL1, CALML4, UBC, GUCY2C, BMP7,
DIO3, COX5A, PLAGL2, PDK3, SLC67A1, CLCN2, SLC26A6, APOBEC1, KRT76, OBSCN, DBI, IFT54, SLC6A20, RNASE1, TRIM10, PIP5K1B, REN, CEL, ATP9A, SUCLG1, FZD10, PDSS2, SLC13A2, CAPN5, C9,
BTNL3, ACR, POF1B, GZMB, ABR, SLC27A2, PUDP, TMA7, SLC7A8, ZIC4, LYZL6, HOXB8, LRRC19, RBM12, TRGV7, AMACR, GDF10, SLC6A4, GSTK1, ATP10B, CEACAM7, EIF1AX, LGALS4, TG, SATB2,
MUC13, ADD3, GPR35, SLC38A4, KCNC4, XIST, AOAH, ACAA1, TRAF5, SLC3A1, ENTPD5, MECOM, CDX2, DIAPH2, PLA2R1, NR1I2, ACSL5, HNMT, MC5R, THOC7, TM9SF3, REM1, ARHGAP32, HDHD3, FUT2,
HSPA8, MYO1D, ACF, TPT1, TJP2, HSPE1, FAM120A, FUT4, VIL1, BCL2L14, HSD3B1, TM4SF5, AP4E1, RANBP10, TST, DES, SPINK1, GH2, COMMD1, CYFIP1, PDE9A, RGCC, POFUT1, ZNF80, FGF20,
HERC3, TAAR3P, NR1H3, PTPN3, KRT20, ABCC6, VDAC1, ZP4, SULT1A2, CPNE1, TFCP2L1, HEPH, CYP39A1, ACOX2, FTL, GRPR, ZDHHC11, PRKAB1, DHRS12, GRM8, CYP3A7, TSPAN8, LRRC31, PCSK6, HOXA11,
EPB41L1, TREX2, HSD11B2, HUWE1, SLC35D2, ABCC9, RPS4X, ENC1, TXN, MSX1, IL22RA1, SUCLA2, GPSM2, TSPAN6, PSMB1, HNF1A, RPL7, GDNF, GPX2

Low expression (154):
KLC2, THOC5, PRR3, TAP2, RING1, MRTFA, LIAS, POU6F1, APOM, VLDLR, HIPK2, ZNF133, FHL1, TRMT2A, SNAPC2, CRKL, DHX16, STRADA, SNX24, CEP170, CBX6, JAK2, YIPF1, MARK3, KCTD12,
RAD51C, VEZT, LRRC40, CMTR1, ARFRP1, DEDD, PNMA1, TRIM62, SAV1, PEF1, SOX12, UBE2L6, APPL1, CTNNBL1, SEC14L1, ARFGAP3, COL5A2, SLIT1, FGF23, TGFB1, WDR25, ARL17A, SNAPC1, TM2D1, CSGALNACT2,
JADE1, JUN, MPDZ, PRKACB, PKIG, TSPAN4, ARMCX3, ALOX5AP, DRD2, CBX8, MAP3K3, SAP30BP, DBN1, FAM234B, ATP6V1E1, THTPA, PRPS1, S100PBP, SCARA3, PAK1IP1, PTPRA, VPS45, SPATS2, DXO, KPNA5,
AHDC1, LSM2, ZNF512B, RNF5, RNF8, MAGOH, RAB33B, KCNMA1, RANBP9, SSX2IP, DOK5, TUBB, ZNF329, PAOX, PANK2, NELFE, TRAF2, DNAJC8, PRRC2A, ZBTB33, HDAC9, RABGGTA, SLC23A2, ITGA4, GOLGA8A,
TNC, MAPK12, BCL2, ADA, FOXP1, CSNK2A1, UROD, HMGN3, SLC27A5, IQCC, VPS37A, AFF2, NDST2, RRAGB, CHST12, RWDD3, GTF2H4, ZDHHC24, CDR2L, GLB1L, CDC27, BBS4, AGPAT1, GYG2, CENPC,
MAP7D1, KIAA0319L, KLF9, HP1BP3, DNAJC6, HAUS6, PDGFB, H2AC14, TUBA1A, ANP32E, TMEM45A, PREX2, HSD17B1, TRPC3, CLASP1, MCOLN1, ZBTB17, MMRN2, PAPOLG, FSCN1, ALOX12, ZNF184, SRGAP2, KLRG1, PHF21A,
LMO4, MRPL52, NSFL1C, ZNF480

Gene set: HT55
